Laccaria bicolor: curated Gene Ontology annotations
Source: UniProt-GOA
Evidence codes: ISS sequence or structural similarity

GTPase activity (molecular function, GO:0003924)
- O93856 (Ras-like protein): enables, ISS

vacuolar membrane (cellular component, GO:0005774)
- ATG8 (Autophagy-related protein 8): located in, ISS
